Organism: Mus musculus
Source: singleCellBase
Tissue: Bladder

Markers, PMID 32460812 (4):
Cd3e Cd3g Cd3d Cd2

Cell type: T cells, Bladder
Papers: Single-cell RNA sequencing reveals the tumor microenvironment and facilitates strategic choices to circumvent treatment failure in a chemorefractory bladder cancer patient
